# regulation of artery morphogenesis (GO:1905651)

Organism: Rattus norvegicus
Source: miEAA, GO Annotations mature

microRNAs (1):
- rno-miR-153-3p
